Organism: Homo sapiens
Source: miEAA, SM2miR mature

microRNAs (3):
- hsa-let-7a-5p
- hsa-miR-155-5p
- hsa-miR-21-5p

microRNA set: Hydroxychloroquine
